Organism: Homo sapiens
Source: MSigDB 2026.2.Hs, GO biological process

Members (12):
- NPM1 (nucleophosmin 1)
- GLUL (glutamate-ammonia ligase)
- PINX1 (PIN2 (TERF1) interacting telomerase inhibitor 1)
- SIGMAR1 (sigma receptor chaperone 1)
- COPS9 (COP9 signalosome subunit 9)
- MCRS1 (microspherule protein 1)
- CACNB4 (calcium voltage-gated channel auxiliary subunit beta 4)
- BYSL (bystin like)
- NMD3 (NMD3 ribosome export adaptor)
- NVL (nuclear VCP like)
- TERT (telomerase reverse transcriptase)
- POLR1A (RNA polymerase I subunit A)

Gene list: GOBP_REGULATION_OF_PROTEIN_LOCALIZATION_TO_NUCLEOLUS
regulation of protein localization to nucleolus
Exact source: GO:1904749
